Phenotype: bidirectional circling
Species: Mus musculus
Database: Mouse Genome Informatics, Mammalian Phenotype annotations of single-gene genotypes
Description: circling behavior exhibited in both clockwise and counterclockwise directions
Identifier: MP:0001395
Parent terms: is a circling

Genes whose perturbation gives this phenotype (34):
- Cycs (cytochrome c, somatic): Cycs<tm1Mak>/Cycs<tm1Mak> PMID:15907471
- Chd7 (chromodomain helicase DNA binding protein 7): Chd7<Gt(S20-7E1)Sor>/Chd7<+> PMID:17701983
- Tomt (transmembrane O-methyltransferase): Tomt<m1Btlr>/Tomt<m1Btlr> PMID:18794526
- Sobp (sine oculis binding protein): Sobp<jc>/Sobp<jc> PMID:16962269
- Grxcr1 (glutaredoxin, cysteine rich 1): Grxcr1<pi>/Grxcr1<pi>; Grxcr1<pi-Tg(Eno2-Gabrb3)0370Brll>/Grxcr1<pi-Tg(Eno2-Gabrb3)0370Brll> PMID:15347914; Grxcr1<pi-2J>/Grxcr1<pi-2J>; 2 more
- Whl (wheels): Whl/Whl<+> PMID:7635289; Whl/Whl<+> PMID:8821757
- Atp6v1b1 (ATPase, H+ transporting, lysosomal V1 subunit B1): Atp6v1b1<vtx>/Atp6v1b1<vtx> PMID:28934385
- Clic5 (chloride intracellular channel 5): Clic5<jbg>/Clic5<jbg> PMID:17021174
- Tmie (transmembrane inner ear): Tmie<sr>/Tmie<sr> PMID:14027064
- Rubie (RNA upstream of Bmp4 expressed in inner ear): Rubie<SWR-J>/Rubie<SWR-J> PMID:22253730
- Dfb: Dfb/Dfb<+>
- Pcdh15 (protocadherin 15): Pcdh15<av-6J>/Pcdh15<av-6J> PMID:16887306
- nmf370: nmf370/nmf370
- rg: rg/rg
- Ush1g (USH1 protein network component sans): Ush1g<js-2J>/Ush1g<js-2J>
- Fign (fidgetin): Fign<fi>/Fign<fi>
- Lhfpl5 (lipoma HMGIC fusion partner-like 5): Lhfpl5<hscy-2J>/Lhfpl5<hscy-2J> PMID:17876667; Lhfpl5<tm1Kjn>/Lhfpl5<tm1Kjn> PMID:17876667
- Espn (espin): Espn<je>/Espn<je> PMID:16588504
- Kcne1 (potassium voltage-gated channel, Isk-related subfamily, member 1): Kcne1<tm1Sfh>/Kcne1<tm1Sfh> PMID:15243133
- Cdh23 (cadherin related 23 (otocadherin)): Cdh23<v-Alb>/Cdh23<v-Alb> PMID:9021139
- Tbx1 (T-box 1): Tbx1<m1Anu>/? PMID:22219655
- Slc26a4 (solute carrier family 26, member 4): Slc26a4<m2Btlr>/Slc26a4<m2Btlr>
- Nr4a3 (nuclear receptor subfamily 4, group A, member 3): Nr4a3<tm1Omc>/Nr4a3<tm1Omc> PMID:11784868
- Lmx1a (LIM homeobox transcription factor 1 alpha): Lmx1a<dr-10J>/Lmx1a<dr-10J>; Lmx1a<dr-11J>/Lmx1a<dr-11J>
- Zeb1 (zinc finger E-box binding homeobox 1): Zeb1<Tw>/Zeb1<+> PMID:10669096
- Sox2 (SRY (sex determining region Y)-box 2): Sox2<tm2Skn>/Sox2<tm3Skn> PMID:15240551
- Tbx10 (T-box 10): Tbx10<Dc>/Tbx10<+> PMID:5297683
- Wt (waltzer-type): Wt/Wt<+> PMID:13834122
- baln: baln/baln
- Kcnq1 (potassium voltage-gated channel, subfamily Q, member 1): Kcnq1<tm2Kpfe>/Kcnq1<tm2Kpfe> PMID:15498462; Kcnq1<tm1Kpfe>/Kcnq1<tm1Kpfe> PMID:11226272; Kcnq1<vtg-4J>/Kcnq1<vtg-4J>
- nv (Nijmegen waltzer): nv/nv
- pwhl: pwhl/pwhl
- Myo6 (myosin VI): Myo6<M1Btlr>/Myo6<M1Btlr>; Myo6<M1Btlr>/Myo6<M1Btlr> PMID:20923982; Myo6<sv>/Myo6<sv> PMID:5980120; 1 more
- wrpl: wrpl/wrpl
